Organism: Homo sapiens
Source: Enrichr library Enrichr Users Contributed Lists 2020
Set type: gene lists contributed by users
Resource: https://maayanlab.cloud/Enrichr

Genes (240):
ABCA1, ACE, ACTA2, ACTR3B, ADGRL2, ADHFE1, ADORA2B, AGPAT2, AGRP, ANKRD45, ANO1, APCDD1, ARNT2, ARTN, ATAT1, BAHCC1, BCL2, BLVRA, BMPR1B, BNC1, BNIPL, BRF1, C2CD4C, CA13, CABLES1,
CABYR, CCDC106, CCK, CD9, CD96, CDH13, CDH18, CDK18, CDK20, CFAP46, CHL1, CHRM3, CHST8, CIART, CIMAP3, CLIP3, CNTNAP2, COL3A1, COL9A3, COX6B2, COXFA4L2, CPQ, CSMD2, CTSK, CXCR4,
CYP1A1, CYP1B1, CYP27A1, CYSTM1, DAXX, DBNDD1, DLL3, DNAH5, DNAJB6, DNAJC6, DNM3, DOK4, DTX3, DUSP4, EDNRB, EGR2, EGR3, EML2, EMX1, ESR1, FABP3, FAIM, FAM78A, FBN1, FBRSL1,
FBXO6, FCHSD1, FCMR, FEZ1, FFAR4, FTO, GABRA2, GAL, GALR1, GOLT1A, GPC1, GPR158, GRB10, GRIA2, GRIK2, GRIP1, GSDMD, HDAC11, HOXA-AS3, HOXB3, HOXB4, HPDL, HPGD, HPSE, HYMAI,
ID4, IGFBP2, IGFBP3, IL12RB1, IL12RB2, IL17D, IRF2BPL, ISM1, JRK, KCNA2, KCTD15, KDR, KIAA0930, KIAA1755, LAMA4, LEF1, LHX4, LHX9, LIPE, LPAR3, LRIF1, LYPD5, LYPD6B, MAP1LC3A, MBP,
MED12L, MEST, MIR9-3, MITF, MLC1, MOB2, MSRA, MSX1, MTG2, MYB, MYCN, NEUROG2, NFATC1, NFIA, NKX6-2, NNMT, NPY5R, NR1H3, NT5C3A, NTM, NTNG1, OLFM4, ONECUT1, OPRD1, OXCT1,
PAX6, PAX7, PCDHB4, PDCD1, PDE10A, PDE1A, PDE3B, PDE4B, PDK4, PDS5A, PDYN, PFKFB2, PFKFB3, PGLYRP2, PIGL, PLAGL1, PMEL, PNMA1, POMGNT1, POMT1, PPP1R9A, PRLR, PSMA5, PTPRN2, QPCT,
RAB11FIP1, RAPGEFL1, RASD1, RASL10A, RASL10B, RGL3, RHOB, RLBP1, RNF130, RPS6KA2, RRAGC, RXRG, SALL1, SCCPDH, SCN9A, SEC61G, SEMA4A, SIM2, SKOR1, SLC10A4, SLC15A4, SLC16A10, SLC27A3, SLC6A3, SLC9A3,
SORBS2, SORCS1, SPDYA, SRSF12, ST6GALNAC2, ST8SIA1, STAG3, STK33, SUCLA2, SYT1, SYT11, TAAR8, TBKBP1, TBX15, TBX3, TDRKH, TFB1M, TFPI2, THBS2, TMCC2, TMEM174, TMEM9, TNFRSF13B, TP53INP1, TRIM55,
TRPV4, TTC23L, TTC39A, TTLL9, TXNL1, VGLL4, VILL, VRK2, WFIKKN1, XAF1, YPEL2, ZFP36L1, ZFYVE26, ZNF471, ZNF597

Gene list: invasive vs non invasive negative correlation
